FFAR4
Homo sapiens, Harmonizome dataset Pathway Commons Protein-Protein Interactions

free fatty acid receptor 4. This gene encodes a G protein-coupled receptor (GPR) which belongs to the rhodopsin family of GPRs. The encoded protein functions as a receptor for free fatty acids, including omega-3, and participates in suppressing anti-inflammatory responses and insulin sensitizing. Multiple transcript variants encoding different isoforms have been found for this gene. [provided by RefSeq, Feb 2012] (NCBI Entrez Gene Database, 338557)

Link: http://www.ncbi.nlm.nih.gov/gene/338557
Set type: interacting protein
Association: protein-protein associations from low-throughput or high-throughput protein-protein interaction data
Measurement: association by data aggregation

Genes (3):
- GCG (glucagon)
- GRK1 (G protein-coupled receptor kinase 1)
- PRKCA (protein kinase C alpha)
